Organism: Homo sapiens
Source: Harmonizome dataset Pathway Commons Protein-Protein Interactions
Set type: interacting protein
Association: protein-protein associations from low-throughput or high-throughput protein-protein interaction data
Measurement: association by data aggregation

Genes (1371):
NUDC, COPB2, CPSF7, DDX39B, GBF1, RAN, KIF4A, YLPM1, RB1, ABCF1, SEC23B, LRBA, SDE2, EGFR, RASSF1, PSMD11, AATF, EFTUD2, TTI1, UBE2T, GSK3A, PHF8, NFKB2, EPB41L3, TIPRL,
TPR, GNA14, TWNK, PDCD4, RCOR1, SMC1A, RPL22, WDFY3, PLEK2, HADHB, DNM2, RPA2, PSEN1, RBM15, CDC42BPG, HDLBP, PUM1, GOLGA4, STAT3, HSPA12A, TAF9, CPSF1, SPC25, NKIRAS2, STAG1,
MAP2K3, KRT73, WIZ, SRSF4, SFN, HADHA, CDK5, MTREX, STK3, DNAJA1, INTS1, HIVEP1, RAB35, CALR, ATP6V1D, ERGIC2, RALY, COPG2, ZBTB11, YWHAE, ECT2, RELA, EIF2S3, SNX4, POLR2A,
RAB9A, PRKAG1, TRUB1, SRSF1, MON2, PRRC2B, MRPL58, SEPTIN11, RBM45, ABHD10, ANXA1, FYTTD1, KIF21A, PPP2R5D, RPL8, CSK, APBB1IP, AP1S1, SUPT16H, MYO6, ARF6, SELENBP1, RAB13, UBA5, LAMP2,
RAB7A, ADNP, TCP1, PLK1, SH3BP1, VPS35, NACC1, POLDIP3, PRR5, U2AF2, TAP1, APPL2, SSBP1, SYNCRIP, SF3A1, MAP3K8, EIF4A2, MAPKAPK2, TJP2, USE1, TTC19, SNX7, KPNA2, STX18, SUMO1,
DOCK1, ARFGEF2, POGZ, IPO7, PNN, MLH1, SNRNP70, BCAS2, DDX23, PACSIN2, CLN5, FEN1, VPS37B, RIC8A, SEC24C, RPS14, EIF2D, SCAF8, SFT2D2, ERLIN2, CLTA, NIPBL, NAGLU, NUP155, PPP2CA,
RIN1, FHOD1, MOB1B, KAT5, CTTN, CDC20, RAB20, YTHDC2, VPS45, YIF1A, STARD7, PDLIM7, SUGT1, PRKAA1, GPATCH4, CNOT10, USP48, ACTR1A, ATG7, CDKN1A, CEP170B, PARP1, TMPO, AKAP8, TNK1,
KDM1A, CTNND1, CDC16, TMED1, RPS25, DOP1B, VPS25, GTF3C2, PIK3R4, AHCYL2, PRRC2C, CSNK2A2, LARP7, LIMS1, GFM1, SNX12, SRSF7, GULP1, WASH2P, IDI1, MEPCE, LMNA, SMARCA5, TRAP1, STAT5B,
GFM2, EME1, NSF, ILF3, DNM1L, RPS3, GRTP1, STAT5A, CLP1, TMOD3, CTR9, LYN, PDCD2L, RRAS, PPP2R2D, DDX3X, HCFC1, MEN1, AHNAK, LSG1, TRMT61B, MCM2, AASDHPPT, SNRPE, PAK1,
SRSF3, PPM1B, PTPN1, SCAMP1, EXOSC10, UIMC1, EBNA1BP2, EXOC2, BAZ1A, MAPK1, SEPTIN9, PCTP, SART1, TRMT1L, PPFIA1, RBM10, INTS6, ARCN1, MCM5, RIOK1, SCRIB, SRP68, WDR18, PTBP2, HUWE1,
SPTAN1, BUB3, SNRPD3, RAB43, EHD1, MAGEE2, HSPA5, SNF8, TRIP12, POLR2E, SCARB2, TCOF1, PSMD2, GEMIN4, SCYL2, DRG2, MYO15B, STX17, SNRPD1, CDK2, HNRNPA2B1, MRPL38, COG3, BUB1, CDC45,
SCAMP2, GTF3C1, RPS6KA3, SYMPK, STXBP3, EEFSEC, RUVBL1, VPS36, FANCA, RNF32-DT, CNOT1, ADD1, FARSB, G3BP2, PHLDA3, INF2, NONO, HLA-B, EWSR1, CDC73, TUBA1C, TLN2, COX11, BUB1B, PARP4,
TNFAIP2, ATP6V1C2, POLD1, ENPP1, ZBTB7C, DYNLL1, CCT8, VIM, MTA3, PRPF6, RRBP1, MAP7, FOXM1, CWC25, LIN7C, SMARCA2, DIAPH3, DPF2, TRIM28, CASK, DDX19A, PSMC2, RAP2B, MAPK3, NIBAN2,
TUBGCP3, ERCC6L, HAUS3, MRPL15, CCT6A, MYH9, MRE11, UBL4A, SNAPIN, RBM42, NF2, POLE, KIF27, ING1, AP3S1, SHD, EIF3I, BLOC1S5, DNAJC13, MRPS11, GOPC, UCHL5, VPS52, RUVBL2, KLC1,
SNX15, SLC25A13, CWC15, FLII, IPO5, FUS, ARL8B, DDX46, SF3A3, CHD3, HACD3, TANC2, PRPF40A, EPRS1, LMO7, PIGM, SEL1L, PLA2G4A, ERAL1, MRPS21, SMCHD1, NRG1, PSMC1, MLKL, MICU2,
RBX1, SEPTIN7, TAGLN2, EHD4, RBBP5, YES1, ARGLU1, YKT6, SSUH2, HGS, GOLIM4, SRSF6, NFIC, RAVER1, MAP1S, HAUS7, BCLAF1, PLEC, TERF2, ATP5MK, ETV6, HLA-H, PRPF19, SHROOM3, VAMP3,
SNX5, UNC93B1, BIN1, TUBB, FANCI, MEPE, PPP2R2A, MAP2K7, SNX17, U2SURP, ARL15, PIK3R1, PSMD12, TNPO1, GPRC5A, NOLC1, RPL7A, GTF3C3, COPZ1, TBC1D9B, GSK3B, ARHGAP1, CTSA, SMARCC1, ERCC1,
DNAJC9, ARHGEF1, FANCL, LIG1, XPO5, EIF2B4, PRCC, PGAM5, MRPS31, THOC1, SPTBN1, ATG3, CCNT1, NRAS, PSMC5, PSMD3, RBM4, SNX9, EML3, RAB18, ANAPC1, SH3GL2, DMWD, NDUFA5, CTNNA1,
BUD13, PSMC3, SMARCD1, MATR3, PICK1, LANCL1, VASP, STK39, NR2C2, RPL36, VTA1, NCSTN, NELFCD, SNX27, HIP1, PICALM, SNX2, SF3B4, MAPT, POLR3D, DIAPH1, ABR, RAB25, SMC3, ADD2,
MRPS16, COG4, MAP4, RUFY1, TTLL12, TBL1XR1, KIFBP, PSMD1, VAC14, EIF3B, RAP1A, CLASP2, ATP6V1E1, SQSTM1, MAD2L1, ZNF282, FTO, PARVA, ELP1, RPL31, AKT1, MDN1, COPA, EXOC4, NSUN5,
KMT2D, ACIN1, PTPN6, SYNJ2BP, XIAP, PTBP3, RHEB, MAP2K4, USP10, FGD3, RANGAP1, RHOF, OSBPL8, LEMD3, WDR33, TP53, ANKRD12, THRAP3, CUX1, STK4, AP2M1, ANXA11, PAK4, GNPAT, XRN2,
ELMO3, MORF4L2, DDX5, POLR1C, XRCC5, HNRNPU, RBBP4, CHEK2, EPHA7, SNRPB2, CLSPN, AURKA, RANBP2, URGCP, NDUFS2, DUSP3, SFI1, RIF1, SH2D3A, YBX3, ATR, CUL4A, AFG2B, SCYL1, CAPZA1,
EPB41L5, TAF12, ARL6IP1, SEC61A1, MCPH1, FANCC, MYBBP1A, CAPG, CSNK2B, SCAMP3, HSPA6, GEMIN6, PKM, GLG1, EIF2S2, XPO1, NEK7, CLINT1, HNRNPAB, DMAP1, SEC22B, SACM1L, PRKCD, ABCF3, SND1,
NUDT21, MKI67, HTATSF1, LRRC47, CPLX1, FEM1B, STX7, PRKCI, HNRNPH1, GOSR1, RAD54L2, EIF3E, SREK1, PSMD13, UBR5, SLX4, PCF11, RAD50, PRKDC, RFX1, GNAS, OLA1, TAF5L, ADRM1, MAD1L1,
DYNLRB1, VPS39, ENAH, VPS29, PCNA, MTOR, CCNB1, RPL13, HBS1L, ATP5PO, ELF2, DDX42, WDR5, CLASP1, PPM1D, PAXIP1, IK, MARK2, DHX9, ZFPL1, RFC4, ZNF326, CDK1, PHF2, HNRNPR,
EPS8L2, SAV1, YWHAG, PSMC4, SEPTIN8, PEX5, CAMK2G, SCFD2, EIF3G, RRAS2, HDAC2, LENG9, PHGDH, PARS2, VCP, RALA, GDI2, NUP188, DYNC1LI1, DOCK8, BLOC1S4, PRPF3, DYNC1I2, PURA, VPS51,
CLK3, DNMT1, SMARCC2, PCYOX1, SRRM2, GTF3C5, RAB1B, ERGIC1, SPEN, DDX17, USO1, AP3M1, POLR2G, CHMP6, SEH1L, WEE1, CSNK2A1, HLTF, HOOK2, MRPS9, PRKAB1, TRRAP, PPM1G, KIF11, DDX1,
YBX2, UBE2S, AP3D1, TRIP13, AP1B1, DTYMK, CCT5, SCAF11, NIPSNAP2, ARAP1, SFPQ, HIRA, TUFM, SRP72, TPX2, USP24, MSH6, NHS, INTS12, RFX5, TBC1D1, PFKM, CDK9, HOOK1, PCNT,
HNRNPF, GMPS, TBC1D15, ILF2, DGKQ, KLC2, PMF1, ABI1, NUF2, ARF5, NCBP3, DOCK5, ORC2, PUM2, STX4, LAGE3, PFKP, SNAP29, PSAP, TTK, MELK, PSTPIP2, UBE2Q1, DIDO1, STK38,
UNC45A, EDC4, TOPBP1, CHUK, IQGAP1, CDC27, THAP1, AURKB, PABPN1, ANXA6, GTF3C4, VAPA, FANCE, VARS1, NEK6, SYK, STX5, LLGL1, ZC3HC1, COPE, ANAPC2, RAB3GAP2, HSP90B1, SNAPC4, MICU1,
YBX1, NEK9, ADD3, DCLK3, RPS6KA5, DYNC1H1, VPS18, CDC25B, PUF60, EIF4A1, CSE1L, TICRR, ACSF2, DHX15, ALKBH2, RBMX, SNX6, ARID1A, SF3B3, MAPK8, SMC2, KPNB1, ARFGEF1, NCOR2, VPS28,
PDS5A, XPO4, SH3GLB2, RAP1GDS1, DIP2B, RFC2, DYNC1LI2, NIPSNAP1, E2F3, DOCK2, RALB, STX3, EXOC8, DTL, XPOT, ANAPC7, GALC, SEPTIN2, ROCK2, TRAPPC3, NF1, CDC23, BTAF1, PELP1, TNRC6B,
ARHGAP17, SIGMAR1, EIF4A3, MACF1, BRD2, RHOT2, MED4, SNRNP200, FASN, ROCK1, RACGAP1, CRNN, E2F6, ARHGEF26, RAB1A, RPS6KA1, MYOF, PRKAR2A, ERBB3, CHD8, MAPK14, TAP2, TUBA3E, RPL12, ATRX,
COPS3, PKN2, U2AF1, TCEAL2, CDK3, PBRM1, LDLRAP1, SMARCAD1, CHERP, LAMP1, SNX3, FGD4, CSNK1D, HNRNPK, HNRNPM, STAG2, ACTB, TGFBRAP1, TSC1, HSP90AB1, PSME3IP1, GOLGA7, GTF2I, EXOC3, TWF1,
TOX4, CCT4, FIP1L1, MINK1, AP2A1, BTG3, SARS2, SMAD2, STAB1, RHOA, SENP2, RAB2A, CHD1L, INA, HNRNPA3, IST1, TRIM21, RAB5A, TLK2, KIF5B, SRP54, RPLP0, GPC4, HELLS, EXOC6,
SNRNP40, JAK1, EPHB2, NDC80, ARAP3, PIN1, TP53BP1, WLS, TUBG1, UPF1, CAB39, NUP37, SRSF11, BRD7, HNRNPA0, SNUPN, PPP2R2B, MAGED2, GSPT1, SRPX, MED12L, BRD4, RAB8A, ARFIP1, SF3B1,
RBM39, SNW1, RPL19, DSP, LRRC1, PLEKHA1, MRPL41, GNA11, REPS1, SEPTIN10, SLC25A1, CUL1, ATP6V1H, CEP164, WDFY1, BCAP31, UBN1, CCT7, STAT1, FAAP100, ZW10, MDC1, SENP3, ORC3, CDIPT,
NAT10, INTS3, MVP, RAD18, SNRPA, KLC4, RBM7, HIP1R, OSBPL11, OGT, YWHAZ, NEK11, IPO9, HES1, NAPG, UMPS, EIF3L, IRF9, PRPF31, UBE2O, HDAC1, FANCB, SNCB, NR2F6, LUC7L2,
PTBP1, RAB5B, METTL13, LRRC40, BRD8, RNF130, YEATS4, MAPK13, BRCA1, PLS3, EXOC1, PCBP1, GSDME, ILK, TBC1D4, YME1L1, VPS16, SMARCE1, COPG1, ETF1, RTCB, HTT, THOC2, SETMAR, NAAA,
YY1, GOLPH3, MED16, PLIN3, NUP93, TSG101, UBE2M, STK24, ARHGEF2, HSPA8, XPO7, RPL3, ATP6V0C, TRAPPC4, AGK, PRPF8, KTI12, RSU1, POP4, BID, VPS33B, VPS11, SKP1, TAF1, TUBB4B,
TARDBP, FUBP1, ITPK1, NUP107, RNF17, PHLDA2, SMAD4, NEU1, FNBP1L, RBM14, NEFM, API5, EIF2S1, DHX8, HAUS1, OSBP, MED15, HECW2, POLR3E, COPS6, CARD10, CALM1, SRSF5, NCAPG, VPS26A,
NCOR1, KRT4, PPP2R2C, STAM, PRP4K, HAX1, SHOC2, EPB41L2, SF3A2, SNX13, RNF138, SRP19, RAE1, DRG1, EXPH5, PPP1CA, MAP2K2, UBB, BCL7C, SNX1, VRK1, ZNF395, CNOT12, DTNBP1, TAOK3,
HNRNPA1, GNB3, ARL2, XRCC6, TAOK1, EIF5B, CKAP5, CAMK2B, CDC25A, LAMTOR3, GOSR2, XPO6, BRIX1, EXOC7, SLTM, ACTL6A, EIF4G2, AKAP11, ACTR2, ANLN, HNRNPD, HSPB1, OXSR1, BAIAP2, SH3GLB1,
PARK7, RPS13, SNTB2, ASPH, ATP6V1A, BLM, LAMC1, RPS6KA4, RPS19, CPNE3, FERMT1, USP9X, GAPDH, TUBGCP2, PTK2, CDC5L, CEP78, SNAP23, DDX24, COPB1, LATS2, ARHGAP18, YWHAB, PELO, CDK11A,
RAD21, WASHC5, AP3B1, ARFRP1, PROSER2, MDM4, RBBP7, CLPB, PRKCA, PDCD6IP, ANKFY1, WAPL, DDX19B, DDB1, RANBP1, MRPL44, BZW2, EPPK1, AP2A2, FANCD2, ECSIT, GOLPH3L, KHDRBS1, MORF4L1, WASHC4,
TLN1, BNIP1, PPP2R1B, TUBB3, ACAP2, KIF2C, CHP1, CDC25C, KANSL1, CLCN7, CHD4, EPDR1, PDZD8, UPF2, POLA1, RMND1, FANCG, MOSPD2, CAND1, STEAP3, CPSF4, RPL24, ARHGAP8, TUBB1, NBN,
SLC5A3, DDX21, CNOT3, ERBIN, RBM26, SETX, BABAM1, PSMC6, NUP153, STX12, GPS2, RNH1, PTPN9, FIG4, PKP3, COG5, CAAP1, MAP2K1, TM9SF1, TAF15, TBC1D17, WRNIP1, NELFB, SIN3A, DDX6,
STOML2, CDC42SE2, SCAMP4, GPN3, GCN1, HSP90AA1, ANXA7, GOLT1B, CCT2, DDX41, INTS8, ATRIP, MUS81, GOLGB1, ATM, YWHAH, RFC3, PPT1, SLC30A9, TRAPPC5, SMN2, RAD51, GTPBP4, UBC, GATAD2A,
NSUN4, ERRFI1, MBD3, AFG2A, SMARCB1, RXRB, RABL2A, RPS6KB2, PITPNM1, TERF2IP, DEPDC7, C11orf58, RPS18, SEC31A, AKT2, RRP12, VPS33A, STXBP2, SGK3, CDK12, CHD7, CAMSAP2, TELO2, EHMT1, BRCA2,
GATAD2B, PPME1, RPL23A, TXLNA, KNL1, EXOSC6, RAC1, BAG5, EEF1A1, TMX1, RBM17, MSH2, APP, ELAVL1, NRDC, PABPC1, GPHN, RPL4, USP7, TNFAIP8, KPNA1, PDS5B, CPSF2, CDC42, NBR1,
EXOC5, CDC37, TBC1D10B, NCAPD2, OSBPL3, DCTN2, EIF3H, CDK13, ZWILCH, GAPVD1, PARVB, COPS5, CCDC6, USP39, NEK2, NPM1, SRRM1, PCBP2, SHC1, UBE2N, SUPV3L1, HOXC9, GNAQ, LRWD1, TK1,
CIB1, MPP2, TIAL1, PTK2B, SEC61B, SRSF2, GADD45GIP1, HIC2, PWP1, TLK1, NEDD1, AQR, TUBGCP4, KNTC1, ARL5A, MED1, TMEM160, RHOG, DDX47, SEC61G, SEC23A, CPSF3, BLOC1S2, FAF1, CDC42BPB,
PLEKHF2, VAPB, TIMELESS, CCT3, SDF4, GM2A, SMC4, SNX14, STAT6, HSPD1, KEAP1, RFC5, FLNA, MED12, TMLHE, AP2B1, PLRG1, CDKN2AIP, MTA2, GTPBP1, TP73, MRPL9, RINT1, DCTN1, ARAF,
LAS1L, NUCLEOLIN, NCAPH, DDX39A, KIFC1, NMD3, TFDP1, EMILIN3, NFKB1, PTP4A1, INTS13, RING1, PPP2R1A, ANXA9, PITPNA, NAPA, SEC31B, HNRNPC, ZNF638, BLOC1S1, SNX8, SNRPA1, RNF2, GYS1, CHTOP,
TUBA4A, GBA1, ARF4, RAB21, CAMK2D, FANCF, CNN3, HOXB9, BZW1, ATP6V1B2, SLX1B, ANKRD17, YWHAQ, ARHGEF10L, NR2F2, RHOT1, CSTF3, SF3B2, CISD2, MVB12A, MYCBP2

Gene list: CHEK1
checkpoint kinase 1. The protein encoded by this gene belongs to the Ser/Thr protein kinase family. It is required for checkpoint mediated cell cycle arrest in response to DNA damage or the presence of unreplicated DNA. This protein acts to integrate signals from ATM and ATR, two cell cycle proteins involved in DNA damage responses, that also associate with chromatin in meiotic prophase I. Phosphorylation of CDC25A protein phosphatase by this protein is required for cells to delay cell cycle progression in response to double-strand DNA breaks. Several alternatively spliced transcript variants have been found for this gene. [provided by RefSeq, Oct 2011] (NCBI Entrez Gene Database, 1111)
Link: http://www.ncbi.nlm.nih.gov/gene/1111
